Organism: Homo sapiens
Source: Human Phenotype Ontology gene annotations

Genes with this phenotype in their diseases (20):
- ABCB7 (ATP binding cassette subfamily B member 7): X-linked sideroblastic anemia with ataxia (OMIM:301310, 1/1)
- CDAN1 (codanin 1): anemia, congenital dyserythropoietic, type 1a (OMIM:224120, 1/1)
- CDIN1 (CDAN1 interacting nuclease 1): congenital dyserythropoietic anemia type type 1B (OMIM:615631)
- ERBB3 (erb-b2 receptor tyrosine kinase 3): Familial Erythroleukemia (OMIM:133180)
- GATA1 (GATA binding protein 1): congenital nonspherocytic hemolytic anemia 9 (OMIM:301083, 1/1); Congenital erythropoietic porphyria (ORPHA:79277, occasional)
- GLRX5 (glutaredoxin 5): sideroblastic anemia 3 (OMIM:616860)
- HBB (hemoglobin subunit beta): Beta-thalassemia intermedia (ORPHA:231222, frequent)
- KLF1 (KLF transcription factor 1): anemia, congenital dyserythropoietic, type IVa (OMIM:613673, 3/4); congenital dyserythropoietic anemia type IVb (OMIM:620969, 3/3)
- LARS2 (leucyl-tRNA synthetase 2, mitochondrial): hydrops-lactic acidosis-sideroblastic anemia-multisystemic failure syndrome (OMIM:617021, 1/1)
- LPIN2 (lipin 2): Majeed syndrome (OMIM:609628, 11/11)
- NHEJ1 (non-homologous end joining factor 1): Cernunnos-XLF deficiency (OMIM:611291, 1/1)
- PGK1 (phosphoglycerate kinase 1): glycogen storage disease due to phosphoglycerate kinase 1 deficiency (OMIM:300653, 1/1)
- PIGA (phosphatidylinositol glycan anchor biosynthesis class A): Paroxysmal nocturnal hemoglobinuria (ORPHA:447, occasional)
- PKLR (pyruvate kinase L/R): pyruvate kinase deficiency of red cells (OMIM:266200, 2/2)
- PUS1 (pseudouridine synthase 1): myopathy, lactic acidosis, and sideroblastic anemia 1 (OMIM:600462)
- SF3B1 (splicing factor 3b subunit 1): Acquired idiopathic sideroblastic anemia (ORPHA:75564, frequent)
- SLC11A2 (solute carrier family 11 member 2): microcytic anemia with liver iron overload (OMIM:206100, 1/1)
- TET2 (tet methylcytosine dioxygenase 2): Acquired idiopathic sideroblastic anemia (ORPHA:75564, frequent)
- UROD (uroporphyrinogen decarboxylase): Hepatoerythropoietic porphyria (ORPHA:95159, occasional)
- UROS (uroporphyrinogen III synthase): Congenital erythropoietic porphyria (ORPHA:79277, occasional)

Further genes annotated to more specific terms (1):
CBLIF

Phenotype: Erythroid hyperplasia
Increased count of erythroid precursor cells, that is, erythroid lineage cells in the bone marrow.
Identifier: HP:0012132
Parent terms: is a Abnormal number of erythroid precursors
Child terms with annotated genes: Megaloblastic erythroid hyperplasia (3)
